chemical compound accumulation: abnormal (citric acid)
Saccharomyces cerevisiae S288C, Saccharomyces Genome Database phenotype annotations

Parent terms: is a chemical compound accumulation: abnormal

Genes whose perturbation gives this phenotype (1):
- YHM2 (Yhm2p): null, classical genetics, mitochondrial citrate content is increased by 77% PMID:20371607
